ZBED10P (Homo sapiens): relations recorded in curated interaction databases

ZBED10P interacts with ABCF3 (BioGRID) [PMID 33961781]; CHUK (BioGRID) [PMID 33961781]; DIS3 (BioGRID) [PMID 33961781]; DNAAF5 (BioGRID) [PMID 33961781]; FOXK1 (BioGRID) [PMID 33961781]; FOXK2 (BioGRID) [PMID 33961781]; HOOK1 (BioGRID) [PMID 33961781]; MAPK7 (IntAct/BioGRID) [PMID 21988832]; OXSR1 (BioGRID) [PMID 33961781]; PDXDC1 (BioGRID) [PMID 33961781]; THBS1 (BioGRID) [PMID 33961781]; UBR4 (BioGRID) [PMID 33961781]; UBR5 (BioGRID) [PMID 33961781].